# Stress response: pathogen: NLP

Organism: Caenorhabditis elegans
Source: WormCat

Genes (3):
- nlp-30 (QWGYGGY-amide)
- nlp-31 (QWGYGGY-amide)
- nlp-33 (Neuropeptide-like protein 33)
